# cell cortex

Organism: Drosophila melanogaster
Source: Gene Ontology annotations
Aspect: cellular component
Evidence codes: HDA high-throughput direct assay; IBA biological aspect of ancestor; IC inferred by curator; IDA direct assay; IEA electronic annotation; IMP mutant phenotype; TAS traceable author statement

The region of a cell that lies just beneath the plasma membrane and often, but not always, contains a network of actin filaments and associated proteins.

Genes annotated directly (102):
- numb (numb): located in, IDA PMID:16243032; IEA
- osk (oskar): located in, IDA PMID:25938537
- SH3PX1 (SH3 and PX domain containing 1): located in, IDA PMID:26459243; IDA PMID:30799246
- Cbl (Cbl proto-oncogene): located in, IDA PMID:16844358
- Pez (Pez): located in, IDA PMID:22305752
- Chc (Clathrin heavy chain): is active in, IBA | located in, IDA PMID:24718986; IDA PMID:26265702
- slpr (slipper): located in, IDA PMID:24429281
- insc (inscuteable): located in, IDA PMID:10903176
- sha (shavenoid): is active in, IBA | located in, IDA PMID:16322503
- Su(dx) (Suppressor of deltex): located in, IDA PMID:17656366
- Moe (Moesin): located in, IDA PMID:18283112; IDA PMID:19592131; IDA PMID:20519583; IEA
- sktl (skittles): located in, IDA PMID:18948416; IEA
- Efa6 (Exchange factor for Arf 6): located in, IDA PMID:31718774; IEA
- ck (crinkled): located in, IDA PMID:25236597; IEA
- jar (jaguar): located in, IDA PMID:12586070
- dia (diaphanous): located in, IDA PMID:18256194
- Abp1 (Actin binding protein 1): located in, IDA PMID:24841972
- gcl (germ cell-less): located in, IDA PMID:19393317
- Amph (Amphiphysin): located in, IDA PMID:38878170
- par-6 (par-6): located in, TAS PMID:15018932
- msn (misshapen): located in, IDA PMID:16794032
- alpha-Spec (alpha Spectrin): located in, IDA PMID:11076973; IDA PMID:29249285; IEA
- scrib (scribble): located in, IDA PMID:12545176
- Past1 (Putative Achaete Scute Target 1): located in, IDA PMID:38878170
- Cdc42 (Cell division cycle 42): located in, IDA PMID:23250210
- mud (mushroom body defect): located in, IDA PMID:22024168
- cnk (connector enhancer of ksr): located in, IDA PMID:23549788
- gus (gustavus): located in, IDA (part of oocyte; part of invertebrate nurse cell) PMID:20123973; IDA PMID:20123973
- aPKC (atypical protein kinase C): located in, TAS PMID:15018932; IEA
- Mer (Merlin): located in, IDA PMID:18186933; IEA
- igl (igloo): located in, IDA PMID:19029837
- msk (moleskin): located in, IDA PMID:11262240; IDA PMID:17699602
- orb (oo18 RNA-binding protein): located in, IDA PMID:21900268
- Sec5 (Secretory 5): located in, IDA PMID:16224820
- baz (bazooka): is active in, IBA
- drongo (drongo): located in, IDA PMID:27654348
- pbl (pebble): is active in, IBA | located in, IDA PMID:10485851; IDA PMID:19176590; IDA PMID:23000359
- Lis-1 (Lissencephaly-1): located in, IDA PMID:10559989
- trc (tricornered): located in, IDA PMID:15591127
- chico (chico): located in, IDA PMID:23590848
- Dhc64C (Dynein heavy chain 64C): is active in, IBA | located in, IDA PMID:10559989; IEA
- Dok (Downstream of kinase): located in, IDA PMID:16339186
- Dys (Dystrophin): located in, HDA PMID:25294944
- Lrch (Leucine-rich-repeats and calponin homology domain protein): located in, IDA PMID:20805893; IEA
- Myo61F (Myosin 61F): located in, IDA PMID:22491943; IEA
- zip (zipper): located in, IMP PMID:16360683; IDA PMID:17989074; IEA
- tmod (tropomodulin): located in, HDA PMID:25294944
- stau (staufen): located in, IDA PMID:9267024
- Kat60 (Katanin 60): located in, IDA PMID:21378981
- Ran (Ran): located in, IDA PMID:22024168
- Arp2 (Actin-related protein 2): is active in, IBA
- mtm (myotubularin): located in, IDA PMID:22648168
- Lkb1 (Lkb1 kinase): located in, IDA PMID:18054329; IDA PMID:29084199
- pros (prospero): located in, IDA PMID:10903176; IEA
- shg (shotgun): located in, IDA PMID:23707736
- Syx18 (Syntaxin 18): located in, IDA PMID:17267557
- CG14427 (uncharacterized protein): is active in, IDA PMID:38922850
- l(2)gl (lethal (2) giant larvae): located in, IDA PMID:11117747; IDA PMID:11117748; IDA PMID:12545176; IDA PMID:18054329; 1 more
- CD98hc (CD98 heavy chain): located in, IDA PMID:30231999
- chic (chickadee): is active in, IBA
- sbm (sobremesa): located in, IDA PMID:30231999
- Akt (Akt kinase): located in, IDA PMID:17079271
- Hil (Hillarin): located in, IDA PMID:15818553; IEA
- Tbcb (Tubulin-binding cofactor B): is active in, IBA | located in, IDA PMID:22855530
- orb2 (orb2): located in, IDA PMID:21900268
- Clc (Clathrin light chain): located in, IDA PMID:24718986
- DCTN2-p50 (Dynactin 2, p50 subunit): located in, IDA PMID:26265702
- corn (cornetto): located in, IDA PMID:11707517
- toc (toucan): located in, IDA PMID:10640714
- borr (borealin-related): located in, IDA PMID:16224046
- pon (partner of numb): located in, IDA PMID:16243032
- dlg1 (discs large 1): located in, IDA PMID:11117747; IDA PMID:12545176
- step (steppke): located in, IDA PMID:23549788
- Ehbp1 (Eps15 homology domain containing protein-binding protein 1): located in, IDA PMID:22213802
- Rab5 (Rab5): located in, IDA (exists during vitellogenesis) PMID:19050045; IDA PMID:26265702; IEA
- mira (miranda): located in, IDA PMID:10903176; IDA PMID:12586070; IDA PMID:19204120
- Fsn (F-box synaptic protein): located in, IDA (part of oocyte) PMID:20123973; IDA PMID:20123973
- cno (canoe): located in, IDA PMID:15843408; IDA PMID:22024168; HDA PMID:25294944
- AnxB9 (Annexin B9): located in, IDA PMID:21878499
- Sbf (SET domain binding factor): located in, IDA PMID:22648168
- Shark (SH2 ankyrin repeat kinase): located in, IDA PMID:16339186
- spir (spire): is active in, IBA | located in, IDA PMID:16518391; IDA PMID:24089467
- Abl (Abl tyrosine kinase): located in, IDA PMID:16054027; IDA PMID:22340496
- Rok (Rho kinase): located in, IDA PMID:28712722; IEA
- Lnk (Lnk): located in, IDA PMID:23590848
- cv-c (crossveinless c): located in, IC PMID:15843408
- par-1 (par-1): located in, IDA PMID:10830165; IDA PMID:20817616; IEA
- sqh (spaghetti squash): located in, IDA PMID:12105185; IDA PMID:23707736
- ed (echinoid): located in, HDA PMID:25294944
- trbl (tribbles): is active in, IDA PMID:40292740 | located in, IEA
- spri (sprint): located in, IDA PMID:16054027
- Axs (Abnormal X segregation): located in, IDA PMID:12646877
- Rho1 (Rho1): located in, IDA PMID:16518391
- Myo31DF (Myosin 31DF): located in, IDA PMID:22491943; IEA
- fry (furry): located in, IDA PMID:15591127
- Apc2 (Adenomatous polyposis coli 2): located in, IDA PMID:11923210; IDA PMID:12297097; IDA PMID:16720878; IDA PMID:24257623
- Slik (Sterile20-like kinase): located in, IDA PMID:18283112
- Rab7 (Rab7): located in, IDA PMID:26265702
- capu (cappuccino): located in, IDA PMID:16518391
- pins (partner of inscuteable): is active in, IBA | located in, IDA PMID:22024168
- Galphai (G protein alpha subunit i): located in, TAS PMID:15018932
- Tre1 (Trapped in endoderm 1): located in, IDA PMID:22178499

Genes annotated directly: located in, IEA (37):
beta-Spec, bou, brat, btv, by, Cam, conu, Cortactin, Crag, DCTN4-p62, Delta, Dhc98D, Dlish, Dred, drpr, dsh, GMF, Hrs, kl-2, KP78a, KP78b, l(2)gd1, Madm, mib1, otu,
pigs, PIP82, pnut, ric8a, Rrp6, rush, scra, Ser, sgg, Tao, twf, yl

Further genes annotated to more specific terms (81):
- tum (tumbleweed)
- Patronin (patronin)
- Git (G protein-coupled receptor kinase interacting ArfGAP)
- Klp10A (Kinesin-like protein at 10A)
- kibra (kibra)
- hpo (hippo)
- Actn (alpha actinin)
- cpa (capping protein alpha)
- Rbp (RIM-binding protein)
- Ten-a (Tenascin accessory)
- stnB (stoned B)
- Sec6 (Secretory 6)
- app (approximated)
- Shrm (Shroom)
- chb (chromosome bows)
- Spn (Spinophilin)
- Fim (Fimbrin)
- Bsg (Basigin)
- Arpc2 (Actin-related protein 2/3 complex, subunit 2)
- Arpc5 (Actin-related protein 2/3 complex, subunit 5)
- RhoGEF64C (Rho guanine nucleotide exchange factor at 64C)
- Pkn (Protein kinase N)
- gukh (GUK-holder)
- wts (warts)
- RhoGAP100F (Rho GTPase activating protein at 100F)
- cpb (capping protein beta)
- Grasp65 (Grasp65)
- Hip1 (Huntingtin interacting protein 1)
- brp (bruchpilot)
- Septin4 (Septin 4)
- Septin5 (Septin 5)
- Traf4 (TNF-receptor-associated factor 4)
- raskol (raskol)
- Graf (GTPase regulator associated with FAK)
- flr (flare)
- RhoGEF2 (Rho guanine nucleotide exchange factor 2)
- meru (meru)
- Septin1 (Septin 1)
- CG42399 (uncharacterized protein)
- Abi (Abelson interacting protein)
- Sec15 (Secretory 15)
- spdo (sanpodo)
- CG30183 (uncharacterized protein)
- Sec8 (Secretory 8)
- Syp (Syncrip)
- sav (salvador)
- Strn-Mlck (Stretchin-Mlck)
- Sec10 (Secretory 10)
- nuf (nuclear fallout)
- Egfrap (EGFR adaptor protein)
- Fife (fife)
- Dap160 (Dynamin associated protein 160)
- cher (cheerio)
- alphaTub67C (alpha-Tubulin at 67C)
- strat (stratum)
- sti (sticky)
- Septin2 (Septin 2)
- CG6398 (uncharacterized protein)
- dunk (disrupted underground network)
- Mbs (Myosin binding subunit)
- Khc (Kinesin heavy chain)
- kst (karst)
- cindr (CIN85 and CD2AP related)
- shot (short stop)
- Tm1 (Tropomyosin 1)
- Sec3 (Secretory 3)
- DCTN1-p150 (Dynactin 1, p150 subunit)
- Rim (Rab3 interacting molecule)
- ncd (non-claret disjunctional)
- yki (yorkie)
- Exo70 (Exocyst 70)
- RhoGEF4 (Rho guanine nucleotide exchange factor 4)
- Exo84 (Exocyst 84)
- Rab35 (Rab35)
- Patj (patj)
- sdt (stardust)
- jub (Ajuba LIM protein)
- loco (locomotion defects)
- CG6891 (uncharacterized protein)
- Gint3 (GDI interacting protein 3)
- sano (serrano)

Identifier: GO:0005938
Parent terms: is a cytoplasm; part of cell periphery
Child terms with annotated genes: exocyst (8); septin ring (5); cortical cytoskeleton (40); septin complex (5); endocytic patch (1); cell cortex region (80)
